Organism: Homo sapiens
Source: Enrichr library PFOCR Pathways 2023
Set type: genes read from a pathway figure of a published paper
Resource: https://pfocr.wikipathways.org/

Genes (17):
MPI EGFR EGF TAB2 TRAF6 MAX DAO GCK JUN STMN1 GRB2 DAXX TRAF2 FAS FLNA CD14 SRF

Gene set: PMC6117622 F4
Study: PMC6117622
